Organism: Homo sapiens
Source: GenCC gene-disease validity submissions

Genes (1):
- MGME1 (mitochondrial genome maintenance exonuclease 1): strong (autosomal recessive, Labcorp Genetics (formerly Invitae)) PMID:23313956 PMID:25058219; supportive (autosomal recessive, Orphanet) PMID:23313956; strong (autosomal recessive, PanelApp Australia) PMID:23313956 PMID:28711739

Disease: mitochondrial DNA depletion syndrome 11
Identifier: MONDO:0014039
